Setophaga striata: curated Gene Ontology annotations
Source: UniProt-GOA
Evidence codes: ISS sequence or structural similarity

mitochondrial inner membrane (cellular component, GO:0005743)
- MT-CYB (Cytochrome b): located in, ISS

absorption of visible light (biological process, GO:0016038)
- SWS1 (G-protein coupled receptors family 1 profile domain-containing protein): involved in, ISS
- SWS2 (G-protein coupled receptors family 1 profile domain-containing protein): involved in, ISS
